Relations of Homo sapiens ACY3 in MSigDB transcription factor motif sets, through Pathway Commons

ACY3 has its expression controlled by ETS2; SMAD4; STAT5A; TAL1; TCF3; TCF4.